# RISC complex (GO:0016442)

Organism: Mus musculus
Source: miEAA, GO Annotations indirect mature

microRNAs (76):
- mmu-miR-7a-5p
- mmu-let-7b-5p
- mmu-miR-1192
- mmu-miR-542-3p
- mmu-miR-26a-5p
- mmu-miR-544-5p
- mmu-miR-3087-3p
- mmu-miR-297a-5p
- mmu-miR-106a-5p
- mmu-miR-129-2-3p
- mmu-miR-3108-5p
- mmu-miR-2183
- mmu-miR-297c-5p
- mmu-miR-3083-5p
- mmu-miR-340-5p
- mmu-miR-3085-3p
- mmu-miR-677-5p
- mmu-miR-669b-5p
- mmu-miR-3064-5p
- mmu-miR-30b-3p
- mmu-miR-297b-5p
- mmu-miR-377-3p
- mmu-miR-124-5p
- mmu-miR-5126
- mmu-miR-7b-5p
- mmu-miR-669c-3p
- mmu-miR-467f
- mmu-miR-190a-5p
- mmu-miR-466i-5p
- mmu-miR-1843a-5p
- mmu-miR-15a-5p
- mmu-miR-466q
- mmu-miR-342-3p
- mmu-miR-362-3p
- mmu-miR-466d-5p
- mmu-miR-136-5p
- mmu-miR-30c-1-3p
- mmu-miR-672-5p
- mmu-miR-125b-5p
- mmu-miR-181a-5p
- mmu-miR-1955-3p
- mmu-miR-93-5p
- mmu-miR-1197-3p
- mmu-miR-466f-3p
- mmu-miR-129-1-3p
- mmu-miR-292a-5p
- mmu-miR-20b-5p
- mmu-miR-129-5p
- mmu-miR-466l-5p
- mmu-miR-3095-3p
- mmu-miR-5101
- mmu-miR-466k
- mmu-miR-690
- mmu-miR-1264-3p
- mmu-miR-3470b
- mmu-miR-20a-5p
- mmu-miR-466n-3p
- mmu-miR-290a-5p
- mmu-miR-802-5p
- mmu-miR-541-5p
- mmu-miR-30a-5p
- mmu-miR-694
- mmu-miR-380-3p
- mmu-miR-3471
- mmu-miR-495-3p
- mmu-miR-223-3p
- mmu-miR-3473b
- mmu-miR-329-3p
- mmu-miR-17-5p
- mmu-miR-30a-3p
- mmu-miR-470-5p
- mmu-miR-1958
- mmu-miR-106b-5p
- mmu-miR-122-5p
- mmu-miR-3057-3p
- mmu-miR-149-5p
